Compound: PD034738
Species: Homo sapiens
Database: Probes & Drugs

Targets (6):
- FLT1 (fms related receptor tyrosine kinase 1): cellular pActivity 5.49
- FLT3 (fms related receptor tyrosine kinase 3): inhibitor; biochemical pActivity 7.85
- FLT4 (fms related receptor tyrosine kinase 4): cellular pActivity 5.49
- JAK2 (Janus kinase 2): inhibitor; biochemical pActivity 6.43
- KDR (kinase insert domain receptor): biochemical pActivity 6.42
- PDGFRB (platelet derived growth factor receptor beta): inhibitor; biochemical pActivity 5.97
